Relations of Homo sapiens COG4 in MSigDB transcription factor motif sets, through Pathway Commons

COG4 has its expression controlled by ELK1; GABPA; GABPB2.